Gene set: Adult Oligodendroglial Tumor
Species: Homo sapiens
Database: Harmonizome dataset DisGeNET Gene-Disease Associations
Link: https://www.disgenet.org/browser/0/1/0/C1541567
Set type: disease
Association: gene-disease associations curated from genetic association studies
Measurement: genetic association by data aggregation from genome-wide association and other genetic association studies

Genes (12):
ANXA1, ATRX, CA11, CCND1, FGFR3, IDH1, IDH2, INA, MDM2, MGMT, PDGFRA, RTEL1
